# ZNF787 (zinc finger protein 787)

Organism: Homo sapiens
Source: ChEA3 tissue library, muscle
Content: genes co-expressed with the factor in samples of this tissue

Co-expressed genes (300):
ZNF579, CLPP, MRPL12, IRF2BP1, CDC34, AURKAIP1, GTPBP6, PTGES2, PWWP2B, ALKBH7, MRPL4, DOHH, EMC6, FIZ1, NSUN5, ZNF865, MRPL41, USF2, PPP1R16A, ECI1, TSR3, CPTP, TMUB1, MAP2K2, ATP5F1D,
COMTD1, PGP, MAP2K7, TLE5, TIMM44, REPIN1, SPSB3, MRPL38, HSF1, TAF6L, GSK3A, BORCS6, ENDOG, ZNF358, MRPL34, UBALD2, SDR39U1, ZNF524, SLC2A4RG, ZNF672, MRPS24, CCDC106, MRPS34, HSPBP1, MCAT,
MOB2, FBRSL1, UBALD1, TMEM203, SGTA, TUSC2, FBXL15, GADD45GIP1, EIF3G, MAF1, ZNF511, ATG4D, COX5A, NUDT8, CNPPD1, MRPL2, ZNF784, MCRIP2, PTPA, SLC33A2, PEX14, CUEDC2, NCBP2AS2, FASTK, UBXN1,
RABL6, C6orf136, MIIP, GET4, CLTB, THAP7, PSMD3, TACO1, SLC35A4, ANTKMT, MYPOP, DCXR, LSM10, NT5M, EEFSEC, SAC3D1, BABAM1, DUS1L, POLRMT, MPND, CHMP6, DNAJC4, SSNA1, MUL1, TSSC4,
PAM16, MAP3K10, SHARPIN, CISD3, DNAJC11, THEM6, REXO4, ORAI1, CYC1, GTF3C5, MLST8, NDUFS8, FRS3, GRK2, NDUFS3, TIMM29, CITED4, DMAC2, STK11, SARS2, DDX28, FUZ, DNPH1, SSU72, HMBS,
SNRNP25, PMVK, UBL7, POLR2J, DECR2, COX8A, QDPR, NDUFA8, DEXI, ARL6IP4, FBXW5, UCK1, AKT1S1, RILP, MACROD1, NUBP2, POP7, PRICKLE3, TMEM205, RRS1, PSMF1, SPATA2, CTDNEP1, BAG1, PMF1,
ESRRA, R3HCC1, AIMP2, BCL7B, VPS37C, MRM1, SLC25A11, SH2B2, MRPL9, TMEM11, NEURL2, DVL1, THAP4, RPUSD2, RAB40C, MAP1LC3A, MRPS26, C16orf86, MIB2, SURF1, DHPS, IDH3B, RPP25L, SIRT3, CTU2,
NDUFB7, TCF15, MDH2, NDUFV1, RAB5IF, PMPCA, ACOT2, DYNLL2, NPEPL1, SMDT1, ECSIT, NDUFB10, CDK11B, RNF208, HRAS, TMED1, FAM89B, MESP1, IDH3G, ARL2, TBX1, GDF1, PREB, FAM50B, THAP11,
ABHD17A, PDAP1, RNF5, MICOS13, CARM1, DGAT1, TUFM, DHRS4, UBQLN4, CUEDC1, SDHAF1, CCDC22, ASB13, PPIF, ISOC2, DEDD, SIVA1, IFRD2, NDUFS6, NRL, RP11-599B13.6, CHCHD10, RSAD1, CIAO2B, PANK4,
CERS1, ARPC5L, DGCR6L, RNF220, TMEM201, ARAF, NDUFB11, CDC37, WASH3P, MRPS12, PNMT, PXMP2, ERI3, NR2F6, KEAP1, FO538757.1, TOLLIP, BCKDHA, HCCS, TAFAZZIN, CHMP4B, GPATCH3, HEXD, KLHDC3, PAQR4,
MBD3, ATP5MC1, UBL4A, ADRM1, ACADS, MRPL16, UCKL1, FXYD1, SLX9, SELENOO, OXA1L, NOSIP, DCAF15, PDCD2L, RP9, DCTPP1, HDAC11, PCBP4, TMEM160, BCKDK, SOX18, GSTM4, ATPAF2, UBE2R2, NDUFS2,
HGH1, GRHPR, COX6A2, NDUFB8, TMEM177, EMC9, STK25, TMEM143, NR1H2, ECHS1, INTS15, PITHD1, MED25, STUB1, SCN1B, CATSPER3, PRSS56, FZD9, DBNDD2, HDHD5, NLRX1, ZFYVE19, MT-ND3, ZNF853, TXN2
